nitrate assimilation
Arabidopsis thaliana, Gene Ontology annotations

The nitrogen metabolic process that encompasses the uptake of nitrate from the environment and reduction to ammonia, and results in the incorporation of nitrogen derived from nitrate into cellular substances.

Identifier: GO:0042128
Parent terms: is a nitrate metabolic process; is a nitrogen cycle metabolic process
Aspect: biological process
Evidence codes: IBA biological aspect of ancestor; IEA electronic annotation; IMP mutant phenotype; TAS traceable author statement

Genes annotated directly (12):
- NIA2 (nitrate reductase 2): acts upstream of or within, IMP PMID:8510658 | involved in, IEA; IBA
- NIR1 (nitrite reductase 1): involved in, IEA
- FUM2 (FUMARASE 2): acts upstream of or within, IMP PMID:20202172
- GLN1.3 (glutamine synthetase 1.3): acts upstream of or within, TAS PMID:16338958
- NIA1 (nitrate reductase 1): acts upstream of or within, IMP PMID:8510658 | involved in, IEA; IBA
- AT4G35270 (Plant regulator RWP-RK family protein): involved in, IMP PMID:34050740; IBA
- GSR2 (uncharacterized protein): acts upstream of or within, TAS PMID:16338958
- NLP7 (NIN like protein 7): acts upstream of or within, IMP PMID:18826430 | involved in, IBA
- GSR 1 (uncharacterized protein): acts upstream of or within, TAS PMID:16338958
- EMB2024 (NagB/RpiA/CoA transferase-like superfamily protein): acts upstream of or within, IMP PMID:23621281
- GLN1;4 (glutamine synthetase 1;4): acts upstream of or within, TAS PMID:16338958
- CML38 (calmodulin-like 38): involved in, IMP PMID:34618046

Genes annotated directly: involved in, IBA (5):
AT2G17150 AT4G38340 AT1G64530 AT1G20640 AT1G76350

Shown not to apply (1):
- NRT1.5 (nitrate transporter 1.5): involved in, IMP PMID:18780802
